Thrombotic thrombocytopenic purpura acquired
Homo sapiens, Enrichr library Rare Diseases AutoRIF Gene Lists

Set type: genes associated with a disease
Resource: https://amp.pharm.mssm.edu/geneshot/

Genes (73):
- ADAMTS1 (ADAM metallopeptidase with thrombospondin type 1 motif 1)
- ADAMTS10 (ADAM metallopeptidase with thrombospondin type 1 motif 10)
- ADAMTS13 (ADAM metallopeptidase with thrombospondin type 1 motif 13)
- ADAMTS2 (ADAM metallopeptidase with thrombospondin type 1 motif 2)
- ADAMTS20 (ADAM metallopeptidase with thrombospondin type 1 motif 20)
- ADAMTS5 (ADAM metallopeptidase with thrombospondin type 1 motif 5)
- ADAMTS7 (ADAM metallopeptidase with thrombospondin type 1 motif 7)
- ADAMTSL2 (ADAMTS like 2)
- ADAMTSL4 (ADAMTS like 4)
- AGA (aspartylglucosaminidase)
- APC (APC regulator of Wnt signaling pathway)
- APCS (amyloid P component, serum)
- ARC (activity regulated cytoskeleton associated protein)
- BAD (BCL2 associated agonist of cell death)
- BCR (BCR activator of RhoGEF and GTPase)
- C3 (complement C3)
- C5 (complement C5)
- CAPS (calcyphosine)
- CAST (calpastatin)
- CBLIF (cobalamin binding intrinsic factor)
- CD19 (CD19 molecule)
- CD27 (CD27 molecule)
- CD4 (CD4 molecule)
- CD40 (CD40 molecule)
- CD46 (CD46 molecule)
- CFB (complement factor B)
- CFH (complement factor H)
- CFHR1 (complement factor H related 1)
- CFHR3 (complement factor H related 3)
- CFI (complement factor I)
- CIC (capicua transcriptional repressor)
- DAO (D-amino acid oxidase)
- DGKE (diacylglycerol kinase epsilon)
- DR1 (down-regulator of transcription 1)
- EFS (embryonal Fyn-associated substrate)
- F8 (coagulation factor VIII)
- FH (fumarate hydratase)
- FURIN (furin, paired basic amino acid cleaving enzyme)
- G6PD (glucose-6-phosphate dehydrogenase)
- GAN (gigaxonin)
- GPI (glucose-6-phosphate isomerase)
- HAL (histidine ammonia-lyase)
- HLA-DQB1 (major histocompatibility complex, class II, DQ beta 1)
- HLA-DRB1 (major histocompatibility complex, class II, DR beta 1)
- HLA-DRB3 (major histocompatibility complex, class II, DR beta 3)
- HLA-DRB4 (major histocompatibility complex, class II, DR beta 4)
- HLA-DRB5 (major histocompatibility complex, class II, DR beta 5)
- HP (haptoglobin)
- IBSP (integrin binding sialoprotein)
- KIT (KIT proto-oncogene, receptor tyrosine kinase)
- MANEA (mannosidase endo-alpha)
- MYH9 (myosin heavy chain 9)
- PDGFRA (platelet derived growth factor receptor alpha)
- PF4 (platelet factor 4)
- PIP (prolactin induced protein)
- POLE (DNA polymerase epsilon, catalytic subunit)
- POLI (DNA polymerase iota)
- PTPN22 (protein tyrosine phosphatase non-receptor type 22)
- REN (renin)
- RHO (rhodopsin)
- S100B (S100 calcium binding protein B)
- SERPINE1 (serpin family E member 1)
- TES (testin LIM domain protein)
- TF (transferrin)
- THBS1 (thrombospondin 1)
- TLE5 (TLE family member 5, transcriptional modulator)
- TLR9 (toll like receptor 9)
- TNFSF13B (TNF superfamily member 13b)
- TPO (thyroid peroxidase)
- TSR1 (TSR1 ribosome maturation factor)
- TTPA (alpha tocopherol transfer protein)
- TYR (tyrosinase)
- VWF (von Willebrand factor)
